ZNF461 (zinc finger protein 461)
Homo sapiens, ChEA3 tissue library, liver

Content: genes co-expressed with the factor in samples of this tissue

Co-expressed genes (300):
ZFP30, CLEC1B, CEP44, FLACC1, ZNF143, UBE2F, PRIMPOL, ZBTB14, EIF1P7, HSPA4, TENT2, TRAPPC13, MICAL2, CDKN2AIP, DLGAP1, IRAG2, ZNF419, NIPSNAP3B, ZNF227, SCLT1, ZHX1-C8orf76, CCDC82, FIP1L1, SEPTIN7, CTC-260E6.2,
RP11-762I7.5, SLC4A1AP, INMT-MINDY4, UBA3, RAP1A, ARPC4-TTLL3, RP11-726G23.3, SIRAL1, AC002985.3, MILR1, ZNF221, VAMP4, ZNF45, VRK2, PPWD1, SH2D6, LL0XNC01-220B11.1, RPL35AP4, RP11-1277H1.3, OR6R1P, RP5-1173P7.1, TRAPPC2, CTD-2369P2.10, VDAC3, TMSB4XP2,
PTPRA, PTBP2, SMARCE1P7, AC004866.3, THUMPD2, ABI1, RP11-323C15.1, ZNF226, NEMP2, RIT1, WASHC3, ITM2A, CHURC1-FNTB, NAE1, AC133104.2, RP1-249C1.1, RP5-1193P9.4, AC005626.3, MED28P4, RP11-693I21.1, OR8L1P, DEFB104A, OR8J3, RP11-554L12.3, ZBTB49,
RP11-324E6.4, RP11-414H17.2, PMF1-BGLAP, TSLIG2, FTLP18, AC091069.1, RP6-14C6.3, RP11-272G22.1, SMPD4P1, RP11-49E18.1, SCYL2, GLUD1P9, AL591704.7, ASIP, AC097463.2, MTND4P3, SPAG11B, MTCO1P52, AURKC, MSANTD3-TMEFF1, DHX40P1, ZNF223, ZNF572, RP11-219H23.1, AP000435.3,
SSX2IP, OSBPL9P5, AC008074.1, RP3-433G13.1, KIAA1586, RP11-564H18.1, RP11-368N21.1, MEP1AP4, AC018892.8, DEFB106B, IGHVIII-5-2, KRTAP9-11P, MTND4LP31, OR4R1P, RP1-276J11.3, RP13-324D24.1, MTND4LP25, OR4A10P, PRDX4P1, RP11-341A22.1, RP11-24P24.1, ZNF542P, RP11-157E21.2, RP11-656A10.1, RNF6,
RP11-168J5.2, MOB1A, RP11-286B5.1, OR5AL1, RP13-483F6.2, OR5M12P, ZNF569, H2ACP1, RP11-366N18.5, AF254982.2, RP11-12D5.6, DEFB130A, MTCO3P46, RP11-1236K1.1, CIDECP1, CTC-360J11.5, DEFB108D, GS1-388B5.8, MTCO1P44, OR4A45P, RP11-139F9.1, RP11-275O4.4, RP11-72M10.2, UBE2V1P10, SEPTIN14P1,
OR8I4P, RP11-384D10.1, AC009237.13, RP11-737F10.1, RP11-427G18.1, RP11-417D4.1, RP11-683L23.6, ABC9-43961700F1.1, AC004866.1, AC005042.1, AC006133.3, AC006499.9, AC007322.5, AC008622.1, AC008641.1, AC009121.1, LINC03052, AC010086.5, AC010154.2, AC010518.3, AC011380.1, AC012363.1, AC015818.6, AC016734.1, AC018902.1,
AC022210.1, AC023274.4, AC026449.1, AC027124.3, AC055866.1, AC063956.1, AC063956.2, AC069157.1, AC069499.1, AC073130.2, AC091304.1, AC098784.1, AC104581.1, AC105009.1, AC107399.1, AC126407.1, AC137675.1, AF196972.10, AL049872.1, AL135842.1, AL138751.1, AL158839.1, AL162426.1, AL356135.1, AP001888.1,
BPY2DP, CDY11P, CDY12P, CDY13P, CDY14P, CDY17P, CDY23P, CDY2B, CDY3P, CDY5P, CDY8P, CDY9P, CH17-184J24.2, CH17-184J24.3, CH17-184J24.4, CH17-184J24.5, CH17-220P3.1, CH17-220P3.2, CH17-220P3.3, CH17-223I5.10, CH17-223I5.7, CHEK2P4, COTL1P2, CR759815.1, CR847794.1,
CT476828.15, CT476828.7, CT476828.8, CTD-2031P19.4, CTD-2526L21.2, CTD-3093M3.1, CTD-3216D2.4, DASS-23B5.2, DASS-397D15.5, DEFB108A, DEFB114, DLGAP5P1, DNAJC19P2, DNAJC19P3, DUX4L1, DUX4L2, DUX4L21, DUX4L3, DUX4L5, DUX4L6, FABP5P13, FAM90A22, FCF1P9, GU182339.6, GU182343.5,
GU182353.5, GU182354.3, GU182354.5, GU182355.5, GU182358.3, HCG19P, HLA-N, HSFY6P, HSFY7P, HSFY8P, IGHD1-1, IGHD1-14, IGHD1-20, IGHD1-26, IGHD1-7, IGHD1OR15-1A, IGHD1OR15-1B, IGHD2-21, IGHD2OR15-2A, IGHD2OR15-2B, IGHD3OR15-3A, IGHD3OR15-3B, IGHD4-11, IGHD4-17, IGHD4-23,
IGHD4-4, IGHD4OR15-4A, IGHD4OR15-4B, IGHD5-12, IGHD5-18, IGHD5-24, IGHD5-5, IGHD5OR15-5A, IGHD5OR15-5B, IGHD6-13, IGHD6-19, IGHD6-25, IGHD6-6, IGHD7-27, IGHV1OR16-2, IGHVII-15-1, IGHVII-62-1, IGHVII-65-1, IGHVIII-22-2, IGHVIII-5-1, IGHVIII-67-2, IGKV2D-19, IGKV2D-36, IGKV3D-34, IGLV3-31
